Organism: Mus musculus
Source: miEAA, miRWalk GO mature

microRNAs (1):
mmu-miR-425-5p

microRNA set: GO0045582 positive regulation of t cell differentiation
